Transcription factor: ETV4 (ETS variant transcription factor 4)
Species: Homo sapiens
Database: ChEA3 tissue library, pancreas
Content: genes co-expressed with the factor in samples of this tissue

Co-expressed genes (300):
GRTP1, REEP6, GALK1, PLCB3, RMI2, CDT1, LGALS3, MPST, TMEM143, HROB, MORC2, PPP4C, KIF22, TOP1MT, ACTMAP, VARS2, NUP62, LIG1, ACY1, LRRC45, SNRPA, DDAH2, AKAP1, ACSF2, EHMT2,
RAD54L, CHAF1A, CCHCR1, C19orf48P, ZC3H18, SHMT1, TRAP1, HEXIM2, ARMC7, KIF18B, TTLL12, BIN1, SF3A2, IQGAP3, ALDH16A1, RP11-22B23.1, TKFC, RCCD1, TCOF1, SOX9, SH3BP1, PKN3, TOMM40, ATAD3A, SLC29A2,
DHRS11, PRR11, SAPCD2, GTPBP3, TROAP, CTB-50L17.10, FBXW9, PPP1CA, FOXRED1, CTBP2, MUTYH, TMEM161A, MALRD1, GTSE1, TONSL, PEX14, MIER2, NRM, NAP1L4P1, GALE, MPND, SPATA20, ARHGEF19, DBF4B, DDX12P,
SLC25A1, RBM10, CLUH, POLE, CNN2, FBXL6, POLD1, PRR5, LBX2, BCAN, FANCA, TRABD2A, NOP2, ENTREP3, PRKCSH, PLBD1, SIRT6, PPAN, NCLN, MVB12A, BAK1, RALY, RPL37P15, DDX11, BTN2A3P,
THOP1, BOP1, MCM7, PIF1, VSIG10L, PPT2, TMEM92, CDK16, RP11-731D1.1, ZNF341, SLC16A13, UBQLN4, TCF3, SAMD1, MVD, DDX54, VARS1, NOC4L, SIGMAR1, COASY, LYPLA2, MIIP, KAZALD1, CTC-461H2.2, GTF2H4,
FDXR, GPS1, PYCR3, PACSIN3, NADK, MKI67, TEDC1, HMGA1, RBBP8NL, AHCY, CCNF, RTN4R, IGF2BP2, PELP1, CA7, ADAMTSL5, RRP1, PRR22, EFNA4, NACC1, SMARCA4, PRR15, ENO3, USP21, MRPL4,
DTX2, CCNO, PCSK4, MCM5, CKAP2L, CABLES2, BRME1, EZH2, HDGF, NCAPH2, LBR, EFTUD2, YDJC, CARM1, CEP131, HOXB6, MEN1, HPDL, ZNF768, SSR4P1, NDUFV1, ERCC2, TIMM44, ZNF837, CENPV,
NECAB3, EPHB4, SLC5A6, BCL2L12, SEPTIN9, DAZAP1, CORO1B, MAP2K2, DNAAF5, SMPD4, KHSRP, ACOT7, RNPEP, ASPM, AC008171.1, MTA1, RUVBL2, LEMD1, RP11-551L14.8, RBM42, CLIC1, ELAVL1, SEPTIN14P12, EGFL6, PRICKLE3,
QPCTL, INCENP, PRMT1, TUBA5P, TUBG1, RPS6KB2, TWF2, ZNF408, ATAT1, ZNF511-PRAP1, SHD, TBL3, TEDC2, TACC3, TOP2A, MAPK7, TRIOBP, LMNB2, OSBPL3, SLC25A39, SLC35E4, MAZ, SMARCD2, RAVER1, NSUN5,
DDX27, DCAF15, LIMK1, OTX1, PRMT7, ADCK5, GIPC1, SNORC, RP11-77K12.5, URAD, COLGALT1, IRS1, TAF6, ZNF74, CTC-281F24.5, MOV10, FANCG, CDCA2, NASP, EPHB3, POGLUT2P1, KYAT1, UHRF1, RTL10, CRYBB3,
BDH1, ARHGAP11B, NCAPD2, SPRN, SLC25A10, VN1R81P, ABCC6P1, PYCR1, KIF20B, CTD-2318O12.1, ABHD11, ESS2, RCC2, TRIM11, SULT1A2, ADGRE5, PCGF2, PPM1G, CDK2AP2, CTD-2566J3.2, PBX4, ATP5MF-PTCD1, MYO18A, CPSF4, SULT1A3,
AARS2, AGPAT1, STX10, MEAK7, GYS1, TLX1, ATF6B, ZNF696, ZMYND8, EVPL, RP11-552F3.12, CENPE, TNFRSF10A, ADAM15, RP5-1115A15.2, RP11-22B23.2, CAD, PCYT2, MRPL38, RNF43, TRIP6, RAB34, SART1, ATAD5, HDHD5
